GO term: positive regulation of ruffle assembly
Species: Mus musculus
Database: Gene Ontology annotations
Description: Any process that activates or increases the frequency, rate or extent of ruffle assembly.
Identifier: GO:1900029
Synonyms: positive regulation of membrane ruffle formation; positive regulation of membrane ruffling; up regulation of membrane ruffle formation; up regulation of membrane ruffling
Parent terms: is a positive regulation of plasma membrane bounded cell projection assembly; is a regulation of ruffle assembly
Regulates: positively regulates ruffle assembly
Aspect: biological process
Evidence codes: IBA biological aspect of ancestor; IDA direct assay; IEA electronic annotation; IMP mutant phenotype; ISO sequence orthology; ISS sequence or structural similarity

Genes annotated directly (17):
- Carmil2 (capping protein regulator and myosin 1 linker 2): involved in, ISS; ISO
- Cobl (cordon-bleu WH2 repeat): involved in, IDA PMID:17956734
- Cyfip1 (cytoplasmic FMR1 interacting protein 1): involved in, ISO
- Def8 (differentially expressed in FDCP 8): involved in, IMP PMID:27777970
- Eps8 (EGFR pathway substrate 8): involved in, IBA
- Eps8l1 (EPS8 signaling adaptor L1): involved in, IBA; ISO
- Eps8l2 (EPS8-like 2): involved in, IBA; IEA; ISO
- Eps8l3 (EPS8-like 3): involved in, IBA
- Fam98a (family with sequence similarity 98, member A): involved in, IMP PMID:27777970
- Hras (Hras proto-oncogene, GTPase): involved in, IEA; ISO
- Mtor (mechanistic target of rapamycin kinase): acts upstream of or within, IDA PMID:15467718
- Ndel1 (nudE neurodevelopment protein 1 like 1): involved in, IMP PMID:27777970
- Nlgn1 (neuroligin 1): involved in, ISO
- P2ry12 (purinergic receptor P2Y, G-protein coupled 12): involved in, ISO
- Pfn1 (profilin 1): involved in, IEA; ISO
- Plekhm1 (pleckstrin homology and RUN domain containing M1): involved in, IMP PMID:27777970
- Rac1 (Rac family small GTPase 1): acts upstream of or within, ISO PMID:15467718
